# Ubiquitin-like protein peptidases (ULPP)

Organism: Drosophila melanogaster
Source: FlyBase gene groups

Deneddylases (DNED) (2):
- CSN5 (COP9 signalosome subunit 5)
- Den1 (Deneddylase 1)

Deubiquitinases (DUB) (44):
- caly (calypso)
- CG12231 (uncharacterized protein)
- CG14142 (uncharacterized protein)
- CG2224 (uncharacterized protein)
- CG3251 (uncharacterized protein)
- CG42529 (uncharacterized protein)
- CG4751 (uncharacterized protein)
- CG4968 (uncharacterized protein)
- CG7222 (uncharacterized protein)
- CG7332 (uncharacterized protein)
- CG7857 (uncharacterized protein)
- CYLD (Cylindromatosis)
- Duba (Deubiquitinating enzyme A)
- DUBAI (Deubiquitinating apoptotic inhibitor)
- eIF3f1 (eukaryotic translation initiation factor 3 subunit f1)
- eIF3f2 (eukaryotic translation initiation factor 3 subunit f2)
- eIF3h (eukaryotic translation initiation factor 3 subunit h)
- faf (fat facets)
- Josd (Josephin domain containing)
- not (non-stop)
- otu (ovarian tumor)
- puf (puffyeye)
- Rpn11 (Regulatory particle non-ATPase 11)
- scny (scrawny)
- trbd (trabid)
- Uch (Ubiquitin carboxy-terminal hydrolase)
- Uch-L5 (Ubiquitin carboxy-terminal hydrolase L5)
- Uch-L5R (Uch-L5-related)
- Usp1 (Ubiquitin specific protease 1)
- Usp10 (Ubiquitin specific protease 10)
- Usp12-46 (Ubiquitin-specific protease 12/46)
- Usp14 (Ubiquitin specific protease 14)
- Usp15-31 (Ubiquitin specific protease 15/31)
- Usp16-45 (Ubiquitin specific protease 16/45)
- Usp2 (Ubiquitin specific protease 2)
- Usp20-33 (Ubiquitin specific protease 20/33)
- Usp30 (Ubiquitin specific protease 30)
- Usp32 (Ubiquitin specific protease 32)
- Usp47 (Ubiquitin specific protease 47)
- Usp5 (Ubiquitin specific protease 5)
- Usp7 (Ubiquitin-specific protease 7)
- Usp8 (Ubiquitin specific protease 8)
- Vtld (Viral tegument-like deubiquitinase)
- Yod1 (Yod1 deubiquitinase)

Desumoylases (DSUM) (4):
Ulp1, pira, CG32110, velo

Atg8 proteases (ATG8P) (2):
- Atg4a (Autophagy-related 4a)
- Atg4b (Autophagy-related 4b)

Deufmylases (DUFM) (2):
Ufsp1, Ufsp2

Identifier: FBgg0001779
Parent terms: subgroup of Peptidases (PEPT)
Child terms with annotated genes: Deneddylases (DNED) (2); Deubiquitinases (DUB) (44); Desumoylases (DSUM) (4); Atg8 proteases (ATG8P) (2); Deufmylases (DUFM) (2)
